MYB62 binding targets (part 2 of 2)
Arabidopsis thaliana, Plant Cistrome DAP-seq (O'Malley et al. 2016)

Family: MYB
Product: myb domain protein 62
GEO sample: GSM1925463
Assay: DAP-seq on PCR-amplified, unmethylated leaf genomic DNA
Peaks: 12954
Target rule: peak summit from 1,000 bp upstream to 200 bp downstream of the gene start

Genes with a peak near their start, continued:
AT4G15820, AT4G15955, AT4G15960, AT4G15980, AT4G16008, AT4G16024, AT4G16146, AT4G16162, AT4G16195, AT4G16220, AT4G16360, AT4G16447, AT4G16530, AT4G16630, AT4G16695, AT4G16830, AT4G16855, AT4G17140, AT4G17240, AT4G17245, AT4G17250, AT4G17280, AT4G17430, AT4G17440, AT4G17585,
AT4G17620, AT4G17680, AT4G17920, AT4G17930, AT4G18150, AT4G18670, AT4G18690, AT4G18810, AT4G18815, AT4G18860, AT4G18930, AT4G19190, AT4G19370, AT4G19420, AT4G19430, AT4G19645, AT4G19829, AT4G19870, AT4G19910, AT4G20030, AT4G20250, AT4G20350, AT4G20790, AT4G21310, AT4G21323,
AT4G21620, AT4G21630, AT4G21640, AT4G21770, AT4G21780, AT4G22050, AT4G22217, AT4G22240, AT4G22320, AT4G22380, AT4G22390, AT4G22485, AT4G22490, AT4G22520, AT4G22530, AT4G22753, AT4G22760, AT4G23110, AT4G23120, AT4G23205, AT4G23340, AT4G23370, AT4G23390, AT4G23470, AT4G23610,
AT4G23730, AT4G23880, AT4G23882, AT4G23885, AT4G24060, AT4G24070, AT4G24130, AT4G24170, AT4G24370, AT4G24380, AT4G24750, AT4G24810, AT4G24840, AT4G24975, AT4G25030, AT4G25160, AT4G25210, AT4G25320, AT4G25635, AT4G25690, AT4G25692, AT4G25707, AT4G25730, AT4G25770, AT4G25780,
AT4G25885, AT4G25980, AT4G26130, AT4G26240, AT4G26340, AT4G26483, AT4G26580, AT4G26582, AT4G26880, AT4G26940, AT4G27020, AT4G27130, AT4G27415, AT4G27560, AT4G27570, AT4G27620, AT4G27740, AT4G27840, AT4G28000, AT4G28100, AT4G28260, AT4G28330, AT4G28340, AT4G28350, AT4G28800,
AT4G29450, AT4G29700, AT4G29790, AT4G29890, AT4G29970, AT4G29980, AT4G29990, AT4G30090, AT4G30470, AT4G30540, AT4G30650, AT4G30670, AT4G30750, AT4G30830, AT4G30872, AT4G31100, AT4G31110, AT4G31200, AT4G31320, AT4G31441, AT4G31460, AT4G31490, AT4G31860, AT4G31880, AT4G32030,
AT4G32090, AT4G32120, AT4G32175, AT4G32190, AT4G32272, AT4G32295, AT4G32350, AT4G32360, AT4G32470, AT4G32475, AT4G32610, AT4G32750, AT4G32760, AT4G32870, AT4G32960, AT4G32970, AT4G33080, AT4G33160, AT4G33170, AT4G33565, AT4G33620, AT4G33830, AT4G33865, AT4G33905, AT4G33910,
AT4G34035, AT4G34090, AT4G34215, AT4G34220, AT4G34265, AT4G34380, AT4G34588, AT4G34790, AT4G34800, AT4G35030, AT4G35080, AT4G35120, AT4G35240, AT4G35270, AT4G35410, AT4G35510, AT4G35589, AT4G35670, AT4G35725, AT4G35810, AT4G35910, AT4G35980, AT4G36230, AT4G36420, AT4G36515,
AT4G36610, AT4G36680, AT4G36700, AT4G36770, AT4G36860, AT4G36945, AT4G36988, AT4G37240, AT4G37290, AT4G37295, AT4G37380, AT4G37409, AT4G37480, AT4G37483, AT4G37710, AT4G37880, AT4G38030, AT4G38040, AT4G38050, AT4G38300, AT4G38520, AT4G38780, AT4G38781, AT4G38790, AT4G38950,
AT4G39040, AT4G39110, AT4G39470, AT4G39520, AT4G39530, AT4G39756, AT4G39795, AT4G39810, AT4G39952, AT4G39970, AT4G40011, AT4G40040, AT4G40042, AT5G01020, AT5G01120, AT5G01170, AT5G01430, AT5G01440, AT5G01470, AT5G01720, AT5G01732, AT5G01849, AT5G01850, AT5G02160, AT5G02240,
AT5G02430, AT5G02540, AT5G02550, AT5G02580, AT5G02615, AT5G02740, AT5G02990, AT5G03010, AT5G03120, AT5G03250, AT5G03460, AT5G03620, AT5G03640, AT5G03668, AT5G03775, AT5G03944, AT5G03970, AT5G04050, AT5G04238, AT5G04267, AT5G04610, AT5G04750, AT5G04860, AT5G04885, AT5G05350,
AT5G05820, AT5G05960, AT5G06030, AT5G06043, AT5G06110, AT5G06120, AT5G06130, AT5G06430, AT5G06570, AT5G06580, AT5G06890, AT5G06940, AT5G07020, AT5G07475, AT5G07571, AT5G07675, AT5G08010, AT5G08075, AT5G08180, AT5G08250, AT5G08315, AT5G08750, AT5G09280, AT5G09290, AT5G09580,
AT5G09880, AT5G09910, AT5G10160, AT5G10200, AT5G10340, AT5G10420, AT5G10560, AT5G10580, AT5G10740, AT5G10980, AT5G11225, AT5G11410, AT5G11460, AT5G11570, AT5G11580, AT5G11600, AT5G11820, AT5G11880, AT5G11980, AT5G12110, AT5G12340, AT5G12360, AT5G12410, AT5G12440, AT5G12460,
AT5G12890, AT5G13920, AT5G13970, AT5G13980, AT5G14020, AT5G14030, AT5G14105, AT5G14140, AT5G14150, AT5G14160, AT5G14330, AT5G14410, AT5G14470, AT5G14520, AT5G15030, AT5G15040, AT5G15200, AT5G15220, AT5G15300, AT5G15390, AT5G15520, AT5G15640, AT5G15790, AT5G15815, AT5G15820,
AT5G16140, AT5G16160, AT5G16170, AT5G16380, AT5G16500, AT5G16720, AT5G16730, AT5G16740, AT5G16800, AT5G16810, AT5G16920, AT5G17130, AT5G17410, AT5G17500, AT5G17650, AT5G17795, AT5G17900, AT5G17930, AT5G18140, AT5G18310, AT5G18450, AT5G18550, AT5G18720, AT5G18760, AT5G18770,
AT5G18840, AT5G18940, AT5G19030, AT5G19060, AT5G19095, AT5G19210, AT5G19370, AT5G19390, AT5G19430, AT5G19440, AT5G19485, AT5G19590, AT5G19670, AT5G19700, AT5G19729, AT5G19730, AT5G19800, AT5G19880, AT5G19890, AT5G19970, AT5G20060, AT5G20180, AT5G20200, AT5G20290, AT5G20310,
AT5G20600, AT5G20610, AT5G20820, AT5G20890, AT5G22080, AT5G22200, AT5G22550, AT5G22660, AT5G22670, AT5G22700, AT5G23170, AT5G23240, AT5G23370, AT5G23390, AT5G23430, AT5G23535, AT5G23590, AT5G23600, AT5G23640, AT5G23750, AT5G23840, AT5G23890, AT5G23920, AT5G23970, AT5G24080,
AT5G24318, AT5G24340, AT5G24350, AT5G24370, AT5G24430, AT5G24610, AT5G24760, AT5G24810, AT5G24820, AT5G25010, AT5G25170, AT5G25230, AT5G25265, AT5G25430, AT5G25550, AT5G25820, AT5G25970, AT5G26160, AT5G26360, AT5G26610, AT5G26620, AT5G26700, AT5G26731, AT5G26810, AT5G26850,
AT5G27110, AT5G27120, AT5G27330, AT5G27340, AT5G27370, AT5G27470, AT5G27530, AT5G27560, AT5G27790, AT5G27800, AT5G27889, AT5G27890, AT5G27920, AT5G27930, AT5G27967, AT5G27970, AT5G28000, AT5G28470, AT5G28500, AT5G28720, AT5G28931, AT5G29054, AT5G30490, AT5G30495, AT5G31412,
AT5G32450, AT5G32619, AT5G33399, AT5G33806, AT5G34828, AT5G34870, AT5G34882, AT5G35100, AT5G35110, AT5G35120, AT5G35170, AT5G35200, AT5G35290, AT5G35300, AT5G35430, AT5G35450, AT5G35460, AT5G35660, AT5G35732, AT5G35735, AT5G35760, AT5G35890, AT5G35930, AT5G36100, AT5G36300,
AT5G37050, AT5G37170, AT5G37200, AT5G37240, AT5G37410, AT5G37450, AT5G37473, AT5G37485, AT5G37490, AT5G37550, AT5G37620, AT5G37690, AT5G37860, AT5G37870, AT5G37910, AT5G37940, AT5G38050, AT5G38320, AT5G38580, AT5G38680, AT5G38720, AT5G38730, AT5G38760, AT5G38810, AT5G38840,
AT5G38890, AT5G38940, AT5G39010, AT5G39020, AT5G39200, AT5G39220, AT5G39330, AT5G39410, AT5G39520, AT5G39590, AT5G39600, AT5G40030, AT5G40190, AT5G40340, AT5G40400, AT5G40405, AT5G40570, AT5G40630, AT5G40690, AT5G40855, AT5G40981, AT5G41071, AT5G41110, AT5G41270, AT5G41470,
AT5G41590, AT5G41620, AT5G41690, AT5G41740, AT5G41992, AT5G42170, AT5G42223, AT5G42232, AT5G42504, AT5G42610, AT5G42670, AT5G42700, AT5G42850, AT5G43040, AT5G43066, AT5G43100, AT5G43211, AT5G43403, AT5G43410, AT5G43530, AT5G43745, AT5G43910, AT5G43930, AT5G44170, AT5G44220,
AT5G44260, AT5G44300, AT5G44310, AT5G44350, AT5G44360, AT5G44380, AT5G44400, AT5G44500, AT5G44570, AT5G44680, AT5G44730, AT5G44970, AT5G44990, AT5G45020, AT5G45180, AT5G45220, AT5G45360, AT5G45760, AT5G45790, AT5G45990, AT5G46115, AT5G46150, AT5G46550, AT5G46560, AT5G46660,
AT5G46720, AT5G46730, AT5G46870, AT5G47030, AT5G47340, AT5G47430, AT5G47435, AT5G47510, AT5G47700, AT5G47710, AT5G48335, AT5G48460, AT5G48530, AT5G48550, AT5G48800, AT5G48960, AT5G49040, AT5G49050, AT5G49130, AT5G49334, AT5G49350, AT5G49470, AT5G49525, AT5G49665, AT5G50000,
AT5G50010, AT5G50011, AT5G50012, AT5G50020, AT5G50040, AT5G50180, AT5G50340, AT5G50345, AT5G50370, AT5G50423, AT5G50740, AT5G50780, AT5G50801, AT5G50830, AT5G50900, AT5G51000, AT5G51010, AT5G51110, AT5G51140, AT5G51260, AT5G51390, AT5G51510, AT5G51680, AT5G51730, AT5G51740,
AT5G51770, AT5G51800, AT5G51910, AT5G51950, AT5G51980, AT5G52080, AT5G52130, AT5G52150, AT5G52330, AT5G52380, AT5G52390, AT5G52550, AT5G52552, AT5G52810, AT5G52880, AT5G52970, AT5G52990, AT5G53050, AT5G53150, AT5G53240, AT5G53260, AT5G53320, AT5G53330, AT5G53380, AT5G53420,
AT5G53451, AT5G53710, AT5G53720, AT5G53742, AT5G53930, AT5G53990, AT5G54000, AT5G54030, AT5G54145, AT5G54148, AT5G54300, AT5G54531, AT5G54580, AT5G54865, AT5G54990, AT5G55010, AT5G55055, AT5G55056, AT5G55180, AT5G55210, AT5G55320, AT5G55450, AT5G55510, AT5G55570, AT5G55580,
AT5G55720, AT5G55970, AT5G56260, AT5G56350, AT5G56365, AT5G56400, AT5G56570, AT5G56770, AT5G57500, AT5G57820, AT5G57860, AT5G58375, AT5G58540, AT5G58620, AT5G58640, AT5G58740, AT5G58750, AT5G58790, AT5G58920, AT5G59105, AT5G59140, AT5G59460, AT5G59470, AT5G59790, AT5G60142,
AT5G60150, AT5G60320, AT5G60580, AT5G60650, AT5G60710, AT5G60990, AT5G61300, AT5G61340, AT5G61360, AT5G61570, AT5G61670, AT5G61680, AT5G61865, AT5G61950, AT5G62060, AT5G62065, AT5G62210, AT5G62260, AT5G62350, AT5G62560, AT5G62576, AT5G62580, AT5G62865, AT5G63040, AT5G63100,
AT5G63270, AT5G63280, AT5G63350, AT5G63630, AT5G63640, AT5G63700, AT5G63710, AT5G63740, AT5G63820, AT5G63930, AT5G63960, AT5G63990, AT5G64110, AT5G64250, AT5G64401, AT5G64450, AT5G64572, AT5G64650, AT5G65030, AT5G65120, AT5G65130, AT5G65300, AT5G65550, AT5G65620, AT5G65660,
AT5G65900, AT5G66005, AT5G66010, AT5G66050, AT5G66052, AT5G66070, AT5G66250, AT5G66260, AT5G66500, AT5G66550, AT5G66580, AT5G67200, AT5G67455, AT5G67610, ATCAD4, ATCES1, ATCHX13, ATCS, ATDAD1, ATE2F2, ATG12A, ATG2, ATG6, ATG8C, ATG8E,
ATH13, ATI2, ATKDSA2, ATL2, ATL3, ATL8, AtLEA4-1, ATMAP65-6, ATMDAR2, ATOBGM, ATPMEPCRB, ATPMEPCRD, ATPQ, ATPXG2, ATR2, ATRER1A, ATRPAC42, AtRZ-1b, ATU2AF35A, ATX1, ATXR6, AUD1, AUF1, AUG5, AUG6,
AVP1, B ALPHA, B120, B70, BAG2, BAG6, BARD1, BAS, BASS2, BBD1, BBX12, BBX17, BBX27, BBX8, BCAT-1, BCAT3, BCAT4, BCCP2, BCDH BETA1, BCE2, BEE1, BETA-OHASE 1, BETA-UP, BGAL3, BGAL8,
BGLU18, BGLU36, BGLU41, BGLU46, bHLH115, bHLH34, BIM2, BIO1, BIOF, BIR6, BOA, BPC6, BPM4, BRG2, BRG3, BSK4, BTI3, BUB3.1, BUBR1, BZIP17, bZIP42, bZIP6, BZS1, C2, C4H,
CA1, CAB3, CAC1, CAC2, CAD1, CAM9, CAO, CAP1, CASP4, CASP5, CAT4, CAT9, CB5-B, CBF2, CBL, CBL1, CCD1, CcdA, CCoAOMT1, CCP1, CCR1, CDC2, cdc2cAt, CDEF1, CDKC;1,
CDKD1;1, CDPK1, CDPMEK, CEL5, CEP1, CER1, CER2, CER9, CES, CESA1, CESA5, CFM2, CGLD27, CHIL, CHR11, CHR24, chr31, CHR38, CHX17, CHX24, CHX25, CHX6A, cICDH, CID6, CINV1,
CIP4, CIPK15, CIPK18, CIPK23, CIPK8, CJD1, CK1, CKB2, CKL2, CKL6, CKS, CKS1, CLE20, CLE26, CLE45, CLE6, CLPB4, CLPC1, CLPP4, CLPP6, CLS, CLT1, CM3, CML23, CMT2,
CNGC7, CNX1, COB, COBL1, COL3, COL5, COL9, COP9, COR15B, COR47, CP12-3, CP31B, cpHsc70-2, CPI1, CPK14, CPK18, CPK23, CPK27, CPK31, CPK33, CPN20, CPSF160, CPSF73-II, cPT5, CPUORF47,
CRB, CRK, CRK1, CRK12, CRK25, CRK30, CRK31, CRK37, CRK42, CRL2, CRLK1, CRR2, CRR4, CRR7, CRT1, CSA1, CSLA11, CSLD3, CSLE1, CSTF77, CSY5, CTF2A, CTF7, CUL2, cwINV4,
CXE18, CXE20, CXIP1, CYCA3;1, CYCB2;4, CYCD7;1, CYCP2;1, CYCP3;2, CYCP4;3, CYP704B1, CYP707A1, CYP708A1, CYP709B3, CYP710A4, CYP716A1, CYP71A28, CYP71B14, CYP71B31, CYP71B4, CYP721A1, CYP72A14, CYP735A2, CYP76C3, CYP77A9, CYP78A10,
CYP79A3P, CYP79B3, CYP81D1, CYP81D5, CYP81F4, CYP81H1, CYP82C3, CYP83A1, CYP84A4, CYP86A2, CYP94B3, CYP96A11, CYP96A15, CYP96A2, CYP96A4, CYP96A9, CYP98A3, CYSC1, CYSD1, CYSD2, D-CDES, DAD2, DAZ1, DCI1, DCL3,
DCP5-L, DDB1A, DDB1B, DDL, DEAR2, DECOY, DEG15, DEG9, DEP, DER1, DER2.1, DET1, DFL2, DFR, DGAT2, DGAT3, DGR1, DHAR1, DHNAT1, DIN4, DIR1, DL1E, DLAH, DME, DML1,
DMP2, DMS11, DMS3, DND1, DOF2.4, DPA4, DPD1, DR4, DREB19, DRH1, DRL1, DRP5A, DRT101, DSEL, DSS1(V), DUF4, DUR3, EC1.4, ECP63, ECT1, EDA10, EDA21, EDA4, EDA9, EDD1,
EDF3, EDR2, EDS1, EFE, EGY1, EIF2 BETA, EIF4A-III, EIF4G, eIF6B, eIFiso4G1, EIP9, EIR1, ELC, ELF4-L4, ELP2, EMB1135, EMB1144, EMB1290, EMB1586, EMB175, EMB1789, EMB2107, emb2191, EMB2271, EMB2296,
emb2410, emb2738, EMB2745, EMB2753, EMB2761, EMB2763, EMB2765, EMB2773, EMB2775, EMB3003, EMB3108, EMB3111, EMB3136, EMP1, ENDO5, ENODL10, ENODL11, ENODL14, EP1, ER, ERCC1, ERD15, ERD2B, ERF1, ERF12,
ERF14, ERO1, ESC, ESE3, ESP, EXL4, EXLA3, EXO70A2, EXO70B1, EXO70F1, EXO70G1, EXO70G2, EXO70H2, EXPA1, EXPA4, EXPB1, EXPB3, FAD3, FAD6, FAD7, FADA, FAP1, FAP2, FAR1, FAS2,
FATB, FBA1, FBA6, FBW2, FC1, FC2, FD3, FdC1, FdC2, FES1, Fes1C, FHIT, FHY3, FIB, FIO1, FIP1, FIP2, FKBP12, FLA1, FLA16, FLN2, FLOT1, FLR1, FLS2, FMN/FHY,
FMO GS-OX1, FRB1, FRO1, FRS1, FRS4, FRS9, FTSH1, ftsh3, ftsh4, ftsh7, FYPP1, FZR3, G18F, G2484-1, G3Pp5, G6PD4, G6PD5, GA2OX4, GA2OX6, GAD3, GAD4, GAMMA CA1, GAMMA CAL1, GAMMA-H2AX, GASA1,
GASA5, GATA11, GATL10, GATL3, GATL5, GATL7, GAUT10, GAUT11, GAUT12, GBF6, GC1, GCL1, GCL2, GCP1, GDH3, GDPD3, GDPD4, GDU2, GEA6, GGPS6, GH9B17, GL2, GL22, GLB1, GLIP1,
GLN1;4, GLP7, GLR2.8, GLX2-1, GLYI4, GolS10, GolS6, GPAT5, GPAT7, GPDHC1, GPK1, GPP1, GPX5, GPX7, GRF7, GRP2B, GRP4, GRX480, GSTF10, GSTL2, GSTU15, GSTU9, GT-1, GTG1, GTR1,
GTR2, GulLO7, GUN1, HAG2, HAI2, HAI3, HAK5, HAT9, HB27, HB52, HBP5, HCD1, HCF101, HCS1, HCT, HDA15, HDA9, HEMD, HEMG2, HEN4, HERK1, HHP1, HIPL2, HIS1-3, HISN6B,
HIT1, HK2, HKL1, HMA4, HMG, HMG1, HMGA, HMGB4, HMT3, HOS3-1, HP6, HPR3, HRD, HRS1, HSC70-1, HSF3, HSF4, HSFA1E, HSFA2, HSFA6A, HSFB2A, HSL2, HSPRO2, HTA2, HTA9,
HTB11, HTH, HVA22B, HVA22D, HY5, IAA12, IAA15, IAA6, IBH1, IBR5, IGMT5, IIL1, ILA, ILL6, ILR2, IMPA-5, IMPA-7, IMPL2, IMS1, INT2, IP5PI, IP5PII, IPK1, IPK2BETA, IPMI1,
IPP2, IPT9, IQD11, IQD13, iqd17, iqd21, IQD25, IQD28, IQD3, IQD5, IRE1A, IRX12, IRX3, ISA3, JAC1, JAZ10, JAZ6, KAB1, KAI2, KAN3, KAO2, KAT5, KCS10, KEA1, KEA4,
KNAT7, KUP9, LAC1, LAC10, LAC11, LAC12, LAC17, LAC6, LACS7, LACS9, LAP1, LAP5, LAP6, LAX2, LBD1, LBD11, LBD20, LBD26, LBD28, LBD35, LBD42, LBO1, LCR12, LCR2, LCR27,
LCR46, LCR80, LCR82, LEA, LEA7, LFR, LGT5, Lhca5, LHCB2.2, LHCB4.3, LHT7, LIG1, LIN2, LINC2, LIP1, LNG2, LOG2, LOG5, LOJ, LON3, LOV1, LOX6, LPR1, LpxD1, LRB1,
LRP1, LRX2, LRX3, LSD1, LST8-2, LSU3, LUG, LUP5, LUT2, LWD2, LYK2, LYK3, LYM3, LysoPL2, MAB1, MAF1, MAP1B, MAP70-4, MAPKKK17, MAPKKK18, MAPR3, MAT3, MBD02, MBR1, MC2,
MC4, MC7, MCC1, MCM2, MCM3, MCM4, MCM9, MED19A, MED6, MEE15, MEE3, MEE32, MEE45, MEE48, MEE69, MEF21, MEI1, MENG, MES15, MES16, MES19, MFDX1, Mfl1, MFP2, MGP3,
MGT7, MGT9, MHK, MIF2, MIND, MIOX1, MIR157c, MIR159a, MIR159c, MIR161, MIR164b, MIR166a, MIR166f, MIR167d, MIR169g, MIR169m, MIR169n, MIR171b, MIR171c, MIR173, MIR319a, MIR396b, MIR413, MIR416, MIR824,
MIR830, MIR835, MIR838, MIR849, MIR864, MKK9, MLP423, MORF1, MOS2, MOS6, MPK1, MPK19, MPK9, MPPBETA, MRH1, MRLK, MS2, MSD1, MSH4, MSL4, MSL5, MSP2, MSRB3, MT1C, MTHFR1,
MTHFR2, MTK, MTM1, MTPA2, MUB6, MUR1, MYB0, MYB109, MYB120, MYB2, MYB3, MYB32, MYB33, MYB4, MYB41, MYB49, MYB56, MYB6, MYB60, MYB64, MYB67, MYB69, MYB7, MYB76, MYB84,
MYB89, MYBC1, MYR2, NAC006, NAC019, NAC025, NAC053, NAC058, NAC074, NAC076, NAC094, NAC096, NAC13, NAC2, NAC3, NADK3, NAS4, NAXT1, NBS1, NCED5, NCLPP7, NCRK, NDC1, NDL2, NDPK3,
NEDD1, NET3C, NF-YA3, NF-YA6, NF-YA7, NF-YB1, NF-YC9, NFD4, NFD5, NFXL1, NGA2, NHD2, NHL2, NHO1, NHX8, NIP1, NIP4;2, NIT1, NLP1, NMNAT, NOI, nPAP, NPG1, NPGR2, NPQ4,
NPSN13, NRB4, NRPB1, NRPD1A, NRPD2A, NRT2.3, NRT2.6, NS1, NS2, NSH3, NSL1, NTMC2T2.1, NTMC2T4, NTMC2T5.2, NUA, NUB1, NUDT11, NUDT22, NUDT24, NUDT5, NUDT8, NYE1, OASA1, OBF5, OCT1,
OCT6, OEP6, OFP17, OFP2, OFP4, OFP5, OLEO3, OMR1, OMTF3, OPR2, OPR3, ORTHL, OTS2, OVA2, OXA1, P58IPK, PABN1, PAD1, PAE1, PAE2, PAH1, PAM68, PANK1, PANK2, PAO2,
PAP1, PAP12, PAP25, PAR2, PBC2, PBD1, PBG1, PBS3, PCK1, PCL1, PD1, PDC3, PDF1A, PDH-E1 ALPHA, PDIL1-4, PDLP4, PDR2, PDS1, PDV1, PEL1, PELPK1, PELPK2, PEN2, PEPR2, PERK12,
PES1, PEX11B, PEX3-1, PFD1, PFK3, PGM, PGN, PGP1, PGSIP5, PH1, PHB5, PHF1, PHI-1, PHIP1, PHOS32, PHT1;4, PHT2;1, PHYE, PIF3, PIN3, PIN6, PIN7, PIP1;5, PIP1C, PIP3,
PIPK10, PIPK11, PIRL2, PKDM7D, PKp3, PKS4, PLC1, PLDALPHA2, PLDP2, PLIM2a, PLP8, PMDH1, PME5, PMEPCRF, PMP22, PMR6, PMS1, PMT6, PMZ, PNC2, PNP-A, PnsB4, PnsB5, POB1, POD1,
POLA2, POLD3, POLH, Pol{lambda}, POM1, POP2, PP2-A13, PP2-A4, PP2-B14, PP2-B5, PP2A-2, PP2A-3, PP2C5, PP2CG1, PPa2, PPAN, PPC1, PPCK1, pPLAIIIbeta, PPOX, PR1, PRA1.B2, PRB1, PREP2, PRHA,
PRK, PRK4, PRL, PRMT3, PROPEP3, PROPEP4, PROPEP6, PRP2, PRP40C, PRPL35, PRS3, PS1, PSAK, PSAO, PSBP-1, PSBW, PSD, PSD3, PSF2, PSL4, PSRP6, PSS1, PTAC18, PTAC7, PTR1,
PTR5, PTR6, PUB13, PUB17, PUB26, PUB38, PUB9, PUM1, PUM13, PUM2, PUM24, PUP15, PUP3, PUP8, PUR5, PYL7, PYR4, QRT3, QUA3, QWRF4, QWRF8, RAB8, RABA2D, RABA4D, RABA6b,
RABE1c, RABG3A, RAC6, RAD23A, RAD23C, RAD52-2, RAE1, RALFL24, RALFL32, RAN2, RAN4, RANGAP1, RAP2.1, RAP2.11, RAP2.4, RARE1, RbcX2, RBL1, RBL5, RBP-DR1, RBP47C, RBP47C', RCAR1, RCI2B, RD20,
RD26, RECQSIM, REME1, REV1, REV3, REV7, RFNR2, RGF6, RGL3, RGTB2, RHA1, RHA1B, RHM1, RID3, RIE1, RING1, RKD5, RKF1, RLF, RLK4, RLP33, RLP46, RLP5, RLP56, RNL,
RNR2A, ROC5, ROC7, ROP1, ROPGEF11, ROPGEF5, RPA, RPA32B, RPF1, RPL23AB, RPN13, RPS11-BETA, RPS15AD, RPS17, RPS2, RPS5, RPS5A, RPS5B, RR14, RR23, RRA1, RRA2, RRA3, RS40, RSH3,
RSW10, RSZ21, RTFL10, RTFL14, RTFL15, RTFL5, RTM2, RTNLB3, RTV1, RUL1, RUS6, RVE8, RWA4, RWP1, RXF26, S1P, SAM1, SAMBA, SAP130b, SAP18, SAPX, SAR1, SAR1B, SAR3, SAUR21,
SAUR63, SAUR68, SAUR9, SBE2.1, SBI1, SCA3, SCAMP2, SCL30, scpl20, scpl28, scpl30, scpl42, SCPL49, SCRL18, SCRL6, SCRL7, SD2-5, SDG14, SDG38, SDG40, SEC15B, SEC61 BETA, SEP1, SEP2, SERAT1;1,
SESA1, SETH5, SFGH, SFH12, SFR6, SGB1, SGF29a, SGR2, SGR9, SHM4, SHOT1, SHS1, SHT, SIEL, SIS, SK2, SK20, SK41, SK42, SKB1, SKIP3, SKL2, SKOR, SKP1, SKP2A,
SKS1, sks5, SLAH1, SLK1, SLK2, SMO2-1, SMU2, SNAP33, SNF7.1, SNF7.2, SNL5, SNL6, SNOR37-2, SNOR77, SNRK2.7, SOL1, SOS3, SOS5, SP1L2, SP1L4, SP1L5, SPD1, SPK1, SPL11, SPL2,
SPL7, SPP, SPP1, SPPL1, SPS1F, SPS2, SQP1, SRFR1, SRO1, SRO2, SRO3, SRS2, SRS6, SS2, SSP4b, STO, STP12, STY8, SULTR1;2, SULTR3;1, SULTR4;2, SUR1, SURF1, SUS2, SUS4,
SUT2, SUT4, SVB, SVL4, SWEET1, SWEET10, SWEET13, SWEET14, SWEET4, SWEET7, SWEET9, SYN2, SYN4, SYP132, SYP42, SYP52, SYP61, SYTD, TAF13, TAFII21, TAPX, TBL20, TBL26, TBL28, TBL31,
TBL7, TERT, TET14, TET16, TET2, TGA3, THA2, THFS, Tic20-IV, Tic20-V, Tic62, TIL1, TIM, TIM23-3, TIM44-2, TIM9, TIP1, TLP1, TLP18.3, TOC75-IV, Toc90, TOM1, TON1A, TOP1ALPHA, TOPP4,
TPD1, TPPB, TPPI, TPPJ, TPR2, TPR3, TPR5, TPS1, TPS14, TPX1, TPX2, TRA2, TRM10, TRM14, TRM26, TRM9, TRP1, TRX-M4, TRY, TSB2, TSBtype2, TSD2, TSK, TSL, TSM1,
TT16, TT2, TT4, TTA1, TTG2, TTN5, TUA3, TUB8, Tudor2, U12, U2AF35B, U6acat, UBC12, UBC14, UBC16, UBC17, UBC19, UBC30, UBC33, UBC34, UBC8, UBC9, UBP18, UBP23, UBQ3,
UBQ6, UGE1, UGE2, UGT72B3, UGT73B2, UGT73B4, UGT74F1, UGT78D1, UGT84A2, UGT85A2, UGT88A1, ULT2, UMAMIT1, UMAMIT2, UMAMIT41, UMAMIT45, UMAMIT8, UNE9, USP, UTR6, UVH6, UVR3, UVR8, UXS1, UXS4,
UXS5, UXS6, VAM3, VAMP713, VAMP721, VAMP725, VAMP726, VAMP727, VAP27-1, VCL1, VEL1, VEL2, VEP1, VFB3, VHA-A, VIM3, VIP4, VPS24.2, VPS45, VPS60.1, VRN5, VSP1, VSP2, VTC4, WAVE5,
WDR5b, WIH2, WLIM1, WLIM2a, WLIM2b, WNK2, WNK8, WOX11, WOX14, WPP3, WRKY12, WRKY24, WRKY39, WRKY51, WRKY56, WRKY62, WRKY65, WRKY7, XBCP3, XK-2, XTH13, XTH2, XTH25, XTH3, XTH33,
XTH5, XYP2, YAO, YKT61, YLMG1-2, YLS5, YSL1, YSL3, YUC2, YUC9, ZAT, ZAT6, ZDS, ZF1, ZF2, ZFP8, ZIF1, ZIP11, ZIP2, ZIP3, ZIP7, ZML2
